# dermis

Organism: Homo sapiens
Source: Harmonizome dataset GeneRIF Biological Term Annotations
Set type: biological term
Association: gene-biological term associations from literature-supported statements describing functions of genes
Measurement: association by literature curation

The sensitive vascular inner mesodermic layer of the skin. (BRENDA Tissue and Enzyme Source Ontology, BTO_0000294)

Genes (53):
- IL31RA (interleukin 31 receptor A)
- GPER1 (G protein-coupled estrogen receptor 1)
- CXCL8 (C-X-C motif chemokine ligand 8)
- CD207 (CD207 molecule)
- ITGB1 (integrin subunit beta 1)
- NES (nestin)
- ELN (elastin)
- IL23A (interleukin 23 subunit alpha)
- GAD1 (glutamate decarboxylase 1)
- NGFR (nerve growth factor receptor)
- SMAD5 (SMAD family member 5)
- MYH10 (myosin heavy chain 10)
- IL25 (interleukin 25)
- CXCL11 (C-X-C motif chemokine ligand 11)
- GAP43 (growth associated protein 43)
- ESR2 (estrogen receptor 2)
- NTRK1 (neurotrophic receptor tyrosine kinase 1)
- IL1B (interleukin 1 beta)
- TGM3 (transglutaminase 3)
- SMAD4 (SMAD family member 4)
- S100A4 (S100 calcium binding protein A4)
- MYH9 (myosin heavy chain 9)
- GDF15 (growth differentiation factor 15)
- EREG (epiregulin)
- COL16A1 (collagen type XVI alpha 1 chain)
- EPAS1 (endothelial PAS domain protein 1)
- KIT (KIT proto-oncogene, receptor tyrosine kinase)
- SELL (selectin L)
- NUCLEOLIN (nucleolin multifunctional protein)
- CD34 (CD34 molecule)
- SELE (selectin E)
- IL6 (interleukin 6)
- AKT1 (AKT serine/threonine kinase 1)
- COL6A5 (collagen type VI alpha 5 chain)
- TNF (tumor necrosis factor)
- ITGB3 (integrin subunit beta 3)
- IL12B (interleukin 12B)
- CXCL16 (C-X-C motif chemokine ligand 16)
- VIM (vimentin)
- COL6A6 (collagen type VI alpha 6 chain)
- CD1A (CD1a molecule)
- NCR1 (natural cytotoxicity triggering receptor 1)
- CXCL10 (C-X-C motif chemokine ligand 10)
- MMP1 (matrix metallopeptidase 1)
- CXCL9 (C-X-C motif chemokine ligand 9)
- SDC4 (syndecan 4)
- ESR1 (estrogen receptor 1)
- PRELP (proline and arginine rich end leucine rich repeat protein)
- CCR3 (C-C motif chemokine receptor 3)
- FGG (fibrinogen gamma chain)
- CXCL12 (C-X-C motif chemokine ligand 12)
- IL17RB (interleukin 17 receptor B)
- MTOR (mechanistic target of rapamycin kinase)
